# R1

Organism: Caenorhabditis elegans
Source: Alliance of Genome Resources curated wild-type expression

Precursor of cells that form male sensory ray 1.

Genes expressed here (6):
- bro-1 (Core-binding factor subunit beta homolog bro-1): (Nematoda Life Stage, in situ reporter) PMID:17706957
- hlh-2 (Helix-loop-helix protein hlh-2): (Nematoda Life Stage, immunohistochemistry) PMID:11076762
- lin-32 (Protein lin-32): (Nematoda Life Stage, in situ reporter) PMID:11003845; (Nematoda Life Stage, in situ reporter) PMID:18413715; 1 more
- mab-20 (Semaphorin-2A): (Nematoda Life Stage, in situ reporter) PMID:10648234
- madd-2 (E3 ubiquitin-protein ligase TRIM9): (Nematoda Life Stage, in situ reporter) PMID:20627078
- rnt-1 (Runt-related transcription factor rnt-1): (Nematoda Life Stage, in situ reporter) PMID:16236764

Identifier: WBbt:0006932
Parent terms: is a ray precursor cell
